GO term: protein serine/threonine/tyrosine kinase activity
Species: Dictyostelium discoideum
Database: Gene Ontology annotations
Description: Catalysis of the reactions: ATP + a protein serine = ADP + protein serine phosphate; ATP + a protein threonine = ADP + protein threonine phosphate; and ATP + a protein tyrosine = ADP + protein tyrosine phosphate.
Identifier: GO:0004712
Synonyms: dual-specificity kinase activity; dual-specificity protein kinase
Parent terms: is a protein kinase activity
Child terms with annotated genes: MAP kinase kinase activity (2)
Aspect: molecular function
Evidence codes: IBA biological aspect of ancestor; IDA direct assay; IEA electronic annotation; ISS sequence or structural similarity

Genes annotated directly (5):
- zakA (CZAK family protein kinase): enables, IDA PMID:10571182; IEA
- splA (CZAK family protein kinase): enables, IDA PMID:8898241
- DDB_G0288367 (hypothetical protein): enables, IBA
- DDB_G0279597 (hypothetical protein): enables, IBA
- mps1 (TTK family protein kinase): enables, IEA; ISS; IBA

Genes annotated directly: enables, IEA (5):
dyrk1, dyrk2, pyk3, pyk4, yakA

Further genes annotated to more specific terms (2):
- mekA (MAP kinase kinase)
- nek4 (NEK family protein kinase)
